# Trachea-plasma Cell

Organism: Homo sapiens
Source: Enrichr library Tabula Sapiens
Set type: marker genes of a cell type
Resource: https://tabula-sapiens-portal.ds.czbiohub.org/

Genes (100):
- FTH1 (ferritin heavy chain 1)
- RPL35A (ribosomal protein L35a)
- VIM (vimentin)
- RPS3A (ribosomal protein S3A)
- H3-3B (H3.3 histone B)
- DERL3 (derlin 3)
- PRDX4 (peroxiredoxin 4)
- RPL18 (ribosomal protein L18)
- RPS14 (ribosomal protein S14)
- SUB1 (SUB1 regulator of transcription)
- MT-CYB (mitochondrially encoded cytochrome b)
- SEC61B (SEC61 translocon subunit beta)
- SSR3 (signal sequence receptor subunit 3)
- MT-CO2 (mitochondrially encoded cytochrome c oxidase II)
- RPLP2 (ribosomal protein lateral stalk subunit P2)
- RPL9 (ribosomal protein L9)
- RPS8 (ribosomal protein S8)
- RPS27A (ribosomal protein S27a)
- XBP1 (X-box binding protein 1)
- RPL19 (ribosomal protein L19)
- TMBIM6 (transmembrane BAX inhibitor motif containing 6)
- HSP90B1 (heat shock protein 90 beta family member 1)
- EIF1 (eukaryotic translation initiation factor 1)
- RPLP0 (ribosomal protein lateral stalk subunit P0)
- RPL8 (ribosomal protein L8)
- FKBP11 (FKBP prolyl isomerase 11)
- HSPA1A (heat shock protein family A (Hsp70) member 1A)
- RPL32 (ribosomal protein L32)
- B2M (beta-2-microglobulin)
- RPL11 (ribosomal protein L11)
- RPL34 (ribosomal protein L34)
- CYBA (cytochrome b-245 alpha chain)
- RPS27 (ribosomal protein S27)
- RPS16 (ribosomal protein S16)
- GAPDH (glyceraldehyde-3-phosphate dehydrogenase)
- RPS29 (ribosomal protein S29)
- RPL36 (ribosomal protein L36)
- H1-10 (H1.10 linker histone)
- RPL15 (ribosomal protein L15)
- RPS24 (ribosomal protein S24)
- HLA-B (major histocompatibility complex, class I, B)
- EEF1A1 (eukaryotic translation elongation factor 1 alpha 1)
- RPL13A (ribosomal protein L13a)
- RPS3 (ribosomal protein S3)
- SEC11C (SEC11 homolog C, signal peptidase complex subunit)
- FAU (FAU ubiquitin like and ribosomal protein S30 fusion)
- RPS19 (ribosomal protein S19)
- RPL41 (ribosomal protein L41)
- JUN (Jun proto-oncogene, AP-1 transcription factor subunit)
- RPL30 (ribosomal protein L30)
- RPL7A (ribosomal protein L7a)
- MZB1 (marginal zone B and B1 cell specific protein)
- CD63 (CD63 molecule)
- RPS9 (ribosomal protein S9)
- RPL35 (ribosomal protein L35)
- RPL23A (ribosomal protein L23a)
- S100A9 (S100 calcium binding protein A9)
- RPL37A (ribosomal protein L37a)
- RPS7 (ribosomal protein S7)
- S100A8 (S100 calcium binding protein A8)
- SPCS1 (signal peptidase complex subunit 1)
- RPL21 (ribosomal protein L21)
- RPL5 (ribosomal protein L5)
- HLA-C (major histocompatibility complex, class I, C)
- HSP90AA1 (heat shock protein 90 alpha family class A member 1)
- ITM2C (integral membrane protein 2C)
- RPS21 (ribosomal protein S21)
- BTG2 (BTG anti-proliferation factor 2)
- RPL28 (ribosomal protein L28)
- RPS15A (ribosomal protein S15a)
- RPS6 (ribosomal protein S6)
- HSPA5 (heat shock protein family A (Hsp70) member 5)
- SERF2 (small EDRK-rich factor 2)
- JCHAIN (joining chain of multimeric IgA and IgM)
- RPS18 (ribosomal protein S18)
- RPS15 (ribosomal protein S15)
- IGLL5 (immunoglobulin lambda like polypeptide 5)
- RPL37 (ribosomal protein L37)
- HERPUD1 (homocysteine inducible ER protein with ubiquitin like domain 1)
- TMEM59 (transmembrane protein 59)
- RPLP1 (ribosomal protein lateral stalk subunit P1)
- RPS5 (ribosomal protein S5)
- RPL18A (ribosomal protein L18a)
- FTL (ferritin light chain)
- SSR4 (signal sequence receptor subunit 4)
- RPS11 (ribosomal protein S11)
- RPS28 (ribosomal protein S28)
- JUND (JunD proto-oncogene, AP-1 transcription factor subunit)
- RPL12 (ribosomal protein L12)
- RPL6 (ribosomal protein L6)
- RPS4X (ribosomal protein S4 X-linked)
- RPS2 (ribosomal protein S2)
- MT-ND4 (mitochondrially encoded NADH dehydrogenase 4)
- SPCS2 (signal peptidase complex subunit 2)
- RPS23 (ribosomal protein S23)
- TPT1 (tumor protein, translationally-controlled 1)
- RPL3 (ribosomal protein L3)
- RPL29 (ribosomal protein L29)
- RPL39 (ribosomal protein L39)
- GSTP1 (glutathione S-transferase pi 1)
